Compound: flufenamic acid
Species: Homo sapiens
Database: DSigDB
Evidence: ChEMBL activity

Targets (4):
- AR (androgen receptor)
- CYP1A2 (cytochrome P450 family 1 subfamily A member 2): AC50 3981.07 nM
- HIF1A (hypoxia inducible factor 1 subunit alpha): Potency 10000.0 nM
- HPGD (15-hydroxyprostaglandin dehydrogenase): Potency 28183.8 nM
